# 3alpha,7alpha-Dihydroxy-5beta-cholestanoic acid

Organism: Homo sapiens
Source: Harmonizome dataset MW Enzyme Metabolite Associations
Set type: metabolite
Association: protein-metabolite associations from low-throughput or high-throughput metabolomics studies
Measurement: association by data aggregation

Genes (7):
- ALDH1B1 (aldehyde dehydrogenase 1 family member B1)
- ALDH9A1 (aldehyde dehydrogenase 9 family member A1)
- ALDH7A1 (aldehyde dehydrogenase 7 family member A1)
- ALDH2 (aldehyde dehydrogenase 2 family member)
- CYP27A1 (cytochrome P450 family 27 subfamily A member 1)
- SLC27A5 (solute carrier family 27 member 5)
- ALDH3A2 (aldehyde dehydrogenase 3 family member A2)

Link: https://www.kegg.jp/entry/C04554
